Organism: Homo sapiens
Source: Probes & Drugs

Targets (4):
- ENPP1 (ectonucleotide pyrophosphatase/phosphodiesterase 1): biochemical pActivity 5.3; cellular pActivity 4.55
- P2RY1 (purinergic receptor P2Y1): agonist; biochemical pActivity 7.0; cellular pActivity 7.86
- P2RY12 (purinergic receptor P2Y12): agonist; biochemical pActivity 9.2
- P2RY13 (purinergic receptor P2Y13): agonist; biochemical pActivity 9.3

Compound: [3H]2MeSADP
